Organism: Homo sapiens
Source: Enrichr library BioPlex 2017
Set type: proteins that physically interact with the named protein or belong to its complex
Resource: http://bioplex.hms.harvard.edu/

Genes (17):
ATP12A, CBX5, DDX19B, DPP9, IREB2, MTMR4, OFD1, PEX6, POP7, PPME1, QSOX1, RABGGTA, RIC8B, RPP25, SCCPDH, UBB, USP4

Gene set: ENSA
